Organism: Homo sapiens
Source: Harmonizome dataset MotifMap Predicted Transcription Factor Targets
Set type: transcription factor
Association: target gene-transcription factor associations predicted using known transcription factor binding site motifs
Measurement: association by computational motif search

Genes (628):
AA06, ABCA4, ABHD14B, ABTB1, ACSL6, ADAMTS14, ADGB, ADGRG5, ADH1B, ADIRF, ADORA2A, AFG3L2, AGL, AGPAT3, AHSP, AKAP8L, AKT2, ALOX5AP, AMPD2, ANG, ANKFN1, AP2A1, APLP1, APTX, ARHGAP17,
ARHGEF15, ARHGEF39, ARRDC1, ASAH1, ASB16, ASCC2, ATL1, ATP2B3, ATP5MC1, ATP6AP1L, ATP6V1B1, ATP8B2, ATXN7L2, B3GNT7, BAHD1, BBOX1, BCAT2, BCL2, BHMT, BLZF1, BOLA3-DT, BPIFB1, BPIFB2, BRME1, BRSK1,
C10orf55, C11orf16, C11orf86, C13orf42, C19orf81, C1orf50, C1orf94, C1QTNF1, C2, C4B_2, C8orf74, CACNA1E, CACNA2D1, CACNA2D4, CACNG1, CARD9, CARINH, CASP7, CCDC13-AS1, CCDC136, CCDC166, CCDC177, CCDC178, CCDC30, CCL19,
CCNDBP1, CDC27, CDC42BPA, CELF5, CEP290, CFB, CHIC2, CIMAP1A, CLCN1, CLEC4G, CLN6, CMTM5, CMTM8, CNNM4, CNOT12, CNP, CNTN4, CNTN5, COL14A1, COL18A1, COMT, COPE, COX14, CPLX2, CPXM1,
CPXM2, CRACD, CRAMP1, CRAT, CRELD2, CREM, CRHR1, CSNK2A3, CXCL16, CXXC4, DAB2IP, DACH2, DAOA, DBP, DBX1, DCN, DCSTAMP, DEF6, DEFB123, DEXI, DHX58, DIDO1, DIO3OS, DLGAP3, DMRT3,
DNAAF10, DNAH1, DNAH2, DNAJC4, DNHD1, DOLPP1, DPP6, DPY30, DSG1, DSTYK, ECM1, EFNB1, EGFR-AS1, EIF2AK2, ELL2, ELMO2, EMB, EMC3, EMP1, EMX1, ENO1, ENPP4, EPB41L1, EPHX2, EPN3,
EPS8L1, EPS8L2, ERN2, ESPNL, EVC2, EXO1, EXO5, EXOC6B, FADS2, FAM131A, FAM13A, FAM149B1, FAM178B, FAM3D, FAM43B, FANCM, FARS2, FASLG, FBXL17, FBXL6, FBXO11, FCRL6, FER1L4, FERMT2, FGD2,
FIBCD1, FKRP, FN3K, FOLR2, FOXO3, FRAS1, GABARAPL1, GABRE, GALNT10, GALNT11, GALNT3, GALNT7, GATA1, GATA6, GBA1, GBA1LP, GBP5, GDF11, GDI2, GDPD5, GEMIN7, GIT1, GOPC, GORASP2, GPHN,
GPT, GRHPR, GRIK4, GRK2, GSS, GSTA3, GSTM3, GSTO1, GSTT1, GTPBP10, GUCY2EP, HACD1, HCAR1, HDGFL2, HERC2, HEY2, HLA-DOA, HLA-DRB6, HMX3, HNF1B, HNRNPAB, HNRNPUL1, HOTAIR, HOXA11-AS, HOXA7,
HSPA1L, HTRA1, HUNK, HUWE1, ICOS, IDH3A, IFT172, IGFBP2, IGFBP4, IGLON5, IGSF3, IHH, IL1R2, IL6ST, ILF3, ING1, INSIG2, INSM2, IQGAP1, IRF8, ISL2, ITGA1, ITGAL, ITGB6, ITSN1,
JAZF1-AS1, JUP, KALRN, KCNAB1, KCND3, KCNJ1, KCNJ16, KCNQ1, KCTD17, KDELR1, KHDC1, KIAA0586, KIRREL1, KIRREL3-AS3, KMT5B, KRT17, KRTAP5-4, KRTAP9-1, KRTAP9-2, KRTAP9-3, KRTAP9-4, KRTAP9-6, KRTAP9-7, KRTAP9-8, KRTAP9-9,
LAYN, LCE1A, LCNL1, LDLRAD1, LELP1, LENG8, LGALS1, LGALS9B, LINC00544, LINC00920, LIPE-AS1, LMBR1L, LOC100294362, LOC100505978, LOC100507384, LOC148709, LOC340113, LOC440173, LOC440600, LOC91450, LRP1, LRRC32, LRRC37A2, LRRC46, LRRC63,
LRRC69, LRRC8A, LY86, MACF1, MAN2C1, MAP2K3, MAP3K10, MAPK6, MAPK8, MAPK8IP1, MAPKBP1, MARK2, MAT2B, MB21D2, MBNL1, MCCC2, MED19, MED24, MED6, MEGF10, MESP1, METTL4, MIGA2, MIR1245B, MIR1252,
MIR185, MIR1976, MIR3124, MIR3130-1, MIR3130-2, MIR3605, MIR3622A, MIR3652, MIR3653, MIR3659, MIR365A, MIR3691, MIR4274, MIR4508, MIR4660, MIR4661, MIR4709, MIR563, MIR585, MIR802, MMP27, MMRN1, MORC2, MPDU1, MPRIP,
MRLN, MRPS18A, MSMB, MST1, MT-TA, MTFR2, MTMR11, MTSS2, MVB12B, MYH7B, MYL4, MYLK2, MYO15A, MYO1F, MYO1G, MYOM3, NAMA, NAMPT, NARS2, NCAPH, NDST1, NEDD4L, NEK10, NKD1, NKX1-2,
NKX2-3, NLRC5, NMB, NOP2, NOP9, NOS2, NPR3, NRG3, NSD3, NSUN5, NUB1, NUDT10, NUDT16L1, NUP188, NXF5, NXPE3, NXPH3, NYAP1, NYNRIN, OLFM1, OLFML1, OPLAH, OR13J1, OR4D6, OSBPL9,
OTUD7A, OXSM, P2RY4, PABPC3, PALLD, PALS2, PAM, PARD3, PAX6, PAX9, PBX1, PCSK5, PDE1C, PDE7B, PDHX, PDZD2, PELO, PGBD5, PGRMC1, PHC2, PHF1, PHF12, PHF14, PHLDA3, PHLDB1,
PHOX2B, PIH1D1, PIMREG, PISD, PKHD1, PKM, PKN3, PKNOX2, PLA2G15, PLA2G4B, PLCD4, PLEKHG3, PLEKHH1, PLS3, POLE, POLG, PON3, POU5F1, POU6F2, PPIP5K1, PPP1R14C, PPP1R26, PPP4R1L, PRCP, PREX2,
PRKAG3, PRKAR1A, PRKD2, PROK2, PROM2, PRR5, PSMC5, PSMF1, PSRC1, PTGER3, PTPRF, PTTG1, PYGO1, R3HDM2, RAB23, RAB37, RABGGTB, RAD23B, RAI2, RALY, RASGRP2, RASIP1, RASSF4, RBM33, RBM42,
REXO2, RGS16, RGS21, RHOBTB2, RNASE4, RNF11, RNF112, RNF19A, ROCK1, ROS1, RPGRIP1, RPL10A, RPS29, RRAS, RTL8B, RTN1, RTN3, RUFY3, RUNX1, RWDD2A, RWDD3, RXRA, S100A1, S100A16, SAMD4A,
SAMD4B, SBF1, SCAMP2, SCN10A, SCOC, SCRIB, SDR16C5, SEM1, SERGEF, SERTAD4BP, SFMBT1, SFRP5, SGK2, SGK3, SHANK2, SHISA4, SHPRH, SIL1, SKP1, SLC22A12, SLC25A46, SLC25A47, SLC38A2, SLC3A1, SLC46A2,
SLC67A1, SLC8A3, SMAD3, SNAPC1, SNCG, SNORA11B, SNORA30, SNORD113-7, SNORD59A, SNW1, SOS2, SOX13, SP9, SPICE1, SPP2, SPSB4, SPTBN4, SRRD, SRRM3, SSPOP, STK33, STK40, STRIP2, STS, SUFU,
SULT1A1, SULT1A3, SULT1A4, SUN5, SYNPR, SYT6, TAF1, TAOK1, TAS1R2, TBATA, TBC1D17, TBC1D22B, TBC1D9B, TBCD, TCEA2, TCEAL2, TCTN2, TEKT2, TENM4, TERT, TGFA, TKFC, TLCD4-RWDD3, TLE3, TMA16,
TMC6, TMCC2, TMEM154, TMEM174, TMEM234, TMEM239, TMEM44, TNFAIP8, TPCN1, TPRG1, TPST2, TRAIP, TRARG1, TRIM28, TRIM38, TRO, TSSK6, TST, TTC39A, TTLL11, TUBB, TUBB4B, TUFT1, TXLNG, TXNRD1,
UBE2H, UBE3A, UCHL1-DT, USP19, USP20, UTP4, UVRAG, VPS13D, VPS29, VPS37C, VSTM2L, VWC2, WDR5B, WDR77, WFDC10A, WWC1, ZBTB38, ZC3H11A, ZC3H18, ZC3H7A, ZC3HAV1L, ZDHHC8, ZNF263, ZNF410, ZNF462,
ZNF593, ZNF660, ZSWIM9

Gene set: HNF4, COUP
